# actinin binding (GO:0042805)

Organism: Mus musculus
Source: miEAA, GO Annotations indirect mature

microRNAs (38):
- mmu-miR-3064-5p
- mmu-miR-3094-5p
- mmu-miR-3076-3p
- mmu-miR-340-5p
- mmu-miR-3473b
- mmu-miR-5107-5p
- mmu-miR-2136
- mmu-miR-3110-5p
- mmu-miR-5127
- mmu-miR-329-3p
- mmu-miR-590-3p
- mmu-miR-3083-5p
- mmu-miR-362-3p
- mmu-miR-124-3p
- mmu-miR-3061-3p
- mmu-miR-363-5p
- mmu-miR-150-5p
- mmu-miR-324-3p
- mmu-miR-1971
- mmu-miR-9-5p
- mmu-miR-501-5p
- mmu-miR-1950
- mmu-miR-1896
- mmu-miR-467f
- mmu-miR-1981-5p
- mmu-miR-34b-5p
- mmu-miR-669c-3p
- mmu-miR-466q
- mmu-miR-129-1-3p
- mmu-miR-3085-3p
- mmu-miR-122-5p
- mmu-miR-3572-3p
- mmu-miR-146b-5p
- mmu-miR-291b-3p
- mmu-miR-466f-3p
- mmu-miR-338-3p
- mmu-miR-5125
- mmu-miR-129-2-3p
